Factor: CAT (catalase) (part 3 of 3)
Species: Homo sapiens
Database: GTRD 20.06
Method: at least one ChIP-seq meta-cluster of the factor in the promoter, -1000 to +100 bp from the transcription start site

Bound genes, continued:
MSL1, MSL2, MSL3, MSL3P1, MSLN, MSMP, MST1, MSX1, MT1A, MT1E, MT1F, MT1G, MT1IP, MT1JP, MT1M, MT3, MTA1-DT, MTA2, MTCL2, MTDH, MTDHP2, MTFMT, MTFR1L, MTG1, MTG2,
MTMR1, MTMR12, MTMR14, MTMR4, MTMR9, MTNR1B, MTRR, MTSS1, MTSS2, MTURN, MTUS2, MTX1, MUC1, MUC5B, MUC6, MUS81, MVB12A, MVB12B, MVK, MX2, MXD3, MXD4, MXI1, MXRA7, MYADM,
MYB, MYBBP1A, MYBL1, MYBL2, MYBPC2, MYCBP2, MYCBPAP, MYCNOS, MYEF2, MYH10, MYH11, MYH14, MYH7B, MYL11, MYO10, MYO15A, MYO15B, MYO18A, MYO19, MYO1B, MYO1F, MYO3A, MYO5A, MYO6, MYO7A,
MYO9A, MYO9B, MYOCD, MYOD1, MYOZ3, MYRF, MYRIP, MYZAP, MZT2A, N4BP1, N4BP2, N4BP2L1, NAA20, NAA25, NAA35, NAA38, NAA50, NAA50P2, NAAA, NAALADL1, NAB1P1, NAB2, NACAD, NADK, NAE1,
NAGLU, NAGPA, NAGPA-AS1, NAGS, NAIF1, NALF1, NALF2, NALT1, NAMPTP1, NANOS3, NAP1L3, NAPG, NAPRT, NARF, NARF-AS2, NAT16, NAV2, NAXE, NAXEP1, NBPF3, NCALD, NCAM1-AS2, NCAM2, NCAN, NCAPD2,
NCAPD3, NCAPH, NCBP1, NCBP2, NCBP3, NCK2, NCKIPSD, NCMAP, NCOA1, NCOA2, NCOR2, NCS1, NDRG1, NDRG2, NDRG3, NDRG4, NDST1, NDST2, NDST3, NDUFA10, NDUFA11, NDUFAF6, NDUFAF8, NDUFB10, NDUFB2,
NDUFB2-AS1, NDUFS7, NEAT1, NECAB1, NECAB2, NECAB3, NECTIN2, NECTIN3, NEDD1, NEFM, NEGR1, NEIL1, NEK6, NEK9, NELFA, NELL2, NENF, NEO1, NET1, NETO1, NEUID, NEURL1, NEURL2, NEURL4, NEUROG1,
NEUROG2, NEUROG2-AS1, NEUROG3, NF1, NF2, NFASC, NFATC2, NFATC3, NFATC4, NFIB, NFIC, NFIX, NFKB1, NFKB2, NFKBIA, NFKBIE, NFS1, NGB, NGEF, NGF, NGFR, NHERF1, NHERF2, NHLRC1, NHLRC3,
NHSL2, NHSL3, NIBAN2, NIBAN3, NID2, NIFK, NIM1K, NIN, NINJ2-AS1, NIP7, NIPA2, NIPAL4, NIPBL, NIPSNAP1, NIPSNAP2, NISCH, NIT2, NKAIN1, NKAIN2, NKAIN3, NKAIN4, NKD1, NKILA, NKRF, NKTR,
NKX1-1, NKX1-2, NKX2-2, NKX2-8, NKX6-1, NLGN1, NLGN2, NLGN3, NLGN4X, NLN, NLRP1, NLRP2, NLRX1, NME4, NME6, NMNAT3, NMRK2, NMT1, NMT2, NMU, NNT, NOC2L, NOC2LP1, NOC4L, NOD1,
NOD2, NOG, NOL3, NOL4, NOL4L, NOL7, NOM1, NOP14, NOP35P1, NOP53, NOP56, NOS1, NOS1AP, NOS3, NOTCH1, NOTCH3, NOTUM, NOVA2, NOX4, NOX5, NOXA1, NPAP1, NPAS1, NPAS2, NPAS3,
NPAS4, NPB, NPC1, NPEPPS, NPEPPSP1, NPFFR1, NPHP3, NPHP3-AS1, NPIPB2, NPL, NPLOC4, NPPB, NPR2, NPTN, NPTX1, NPTX2, NPTXR, NPY, NPY1R, NPY2R, NPY4R, NQO2, NQO2-AS1, NR0B1, NR1H2,
NR1I2, NR2C1, NR2C2, NR2E1, NR2F1, NR2F1-AS1, NR2F2, NR2F2-AS1, NR2F6, NR3C1, NR3C2, NR4A1, NR5A1, NR5A2, NR6A1, NRARP, NRCAM, NRG1, NRG2, NRG3, NRG4, NRK, NRN1, NRP1, NRP2,
NRROS, NRSN1, NRSN2, NRXN1, NRXN2, NSD1, NSD2, NSD3, NSFL1C, NSMF, NSUN2, NSUN7, NT5C, NT5C1A, NT5C3AP1, NT5C3B, NT5DC1, NT5DC2, NT5M, NTAN1, NTF3, NTM, NTMT1, NTN3, NTNG2,
NTRK1, NTRK2, NTRK3, NTSR2, NUB1, NUBP2, NUCB2, NUCLEOLIN, NUDT1, NUDT10, NUDT11, NUDT14, NUDT16L1, NUDT19P6, NUDT4, NUMBL, NUP42, NUP50, NUP50-DT, NUP58, NUP98, NUTF2, NUTM2A-AS1, NUTM2B-AS1, NWD2,
NXN, NXPE3, NXPH2, NXPH4, NYAP1, OARD1, OAT, OAZ1, OBSCN, OBSCN-AS1, OBSL1, OCA2, OCEL1, OCLN, ODC1, ODF2, OGFOD3, OGFR, OIP5-AS1, OLA1, OLA1P2, OLFM1, OLFM2, OLFML2A, OLFML2B,
OLIG1, OLIG2, ONECUT1, ONECUT2, OOEP, OPA3, OPCML, OPRD1, OPRK1, OPRL1, OR4G3P, OR4G4P, OR7E47P, OR8K4P, ORAI3, ORC6, ORMDL1, OSBP2, OSBPL10, OSBPL11, OSBPL5, OSBPL9, OSMR, OSR1, OSR2,
OSTM1, OTOP1, OTOP1P1, OTOP3, OTP, OTUB1, OTUD4, OTUD5, OTX1, OVOL1, OVOL2, OXCT2P1, OXGR1, OXLD1, OXSR1, OXTR, P2RX2, P2RX4, P2RX5, P2RX5-TAX1BP3, P2RX6, P2RY2, P3H2-AS1, P3H3, P4HA2,
P4HA3, P4HB, PABPC1L, PABPC4, PABPC4L, PABPN1, PACRG, PACS2, PACSIN1, PACSIN2, PACSIN3, PADI2, PAK1, PAK3, PALM2, PALM3, PALS1, PALS2, PAM, PAM16, PAN3, PANK2, PANK4, PANX1, PANX2,
PAOX, PAPOLB, PAQR3, PAQR4, PAQR8, PAQR9, PAQR9-AS1, PARAIL, PARD3B, PARD6G-AS1, PARG, PARK7, PARN, PARP10, PARP12, PARP16, PARP6, PARP8, PARVB, PASD1, PASK, PATL1, PATL1-DT, PAWR, PAX2,
PAX5, PAX6, PAX7, PAX8, PAX8-AS1, PAXBP1-AS1, PAXIP1, PAXIP1-DT, PBRM1, PBX1, PBX3, PBX4, PC, PCBD1, PCBD2, PCBP1, PCBP1-AS1, PCBP2, PCBP4, PCDH1, PCDH17, PCDH19, PCDH7, PCDH9, PCDHAC1,
PCDHB1-AS1, PCDHB2, PCDHB3, PCDHGA8, PCGF2, PCGF3, PCGF5, PCGF6, PCID2, PCMTD2, PCNA, PCNX3, PCOLCE2, PCSK1N, PCSK6, PCSK7, PCYOX1, PCYOX1L, PCYT1A, PDCD6, PDCD6IPP2, PDCL3, PDE1B, PDE1C, PDE2A,
PDE2A-AS1, PDE3A, PDE3B, PDE4A, PDE4B, PDE4C, PDE4D, PDE4D-AS1, PDE5A, PDE6B, PDE6D, PDE8B, PDE9A, PDF, PDGFA, PDGFB, PDGFRA, PDIA2, PDIA6, PDIK1L, PDK1, PDK3, PDLIM1, PDLIM4, PDLIM7,
PDP1, PDPK1, PDPN, PDSS1, PDXDC2P, PDXDC2P-NPIPB14P, PDXP, PDXP-DT, PDZD2, PDZD4, PDZD7, PDZRN3, PEAK1, PEAR1, PEG3, PELI2, PELI3, PELO-AS1, PENK, PENK-AS1, PER1, PER3, PEX11G, PEX26, PEX5,
PEX5L, PFDN4, PFKFB3, PFKP, PFN1, PFN2, PFN4, PGAM1, PGAM5, PGAP2, PGAP6, PGBD5, PGF, PGM1, PGM5P2, PGM5P3-AS1, PGP, PGPEP1L, PGR, PGS1, PHACTR2, PHACTR3, PHAF1, PHETA1, PHF1,
PHF10, PHF11, PHF12, PHF19, PHF2, PHF20L1, PHF21A, PHF23, PHF3, PHF7, PHIP, PHKA1, PHKB, PHLDA3, PHLDB1, PHLDB2, PHOSPHO1, PHOX2A, PHRF1, PHTF1, PHYH, PHYHIPL, PHYKPL, PI4KB, PIANP,
PIAS1, PIAS3, PID1, PIDD1, PIERCE1, PIEZO1, PIGH, PIGL, PIGQ, PIGU, PIGW, PIGX, PIGZ, PIK3AP1, PIK3R1, PIK3R5, PIK3R5-DT, PIN1, PIN1-DT, PIP4K2C, PIP5K1B, PIP5KL1, PIPOX, PITHD1, PITPNC1,
PITPNM1, PITPNM2, PITX1, PITX1-AS1, PITX2, PITX3, PIWIL1, PIWIL2, PIWIL4-AS1, PJA1, PJA2, PKD1, PKD1-AS1, PKD1P6, PKD2L2, PKDCC, PKDREJ, PKHD1L1, PKIA, PKIG, PKM, PKMYT1, PKNOX1, PKNOX2, PKNOX2-DT,
PKP2, PKP3, PKP4, PLA2G12A, PLA2G6, PLA2G7, PLAAT5, PLAC9, PLAC9P1, PLAG1, PLAU, PLBD1, PLBD1-AS1, PLBD2, PLCB2, PLCB3, PLCB4, PLCD1, PLCG1, PLCH2, PLCXD1, PLD1, PLD4, PLEC, PLEK2,
PLEKHA2, PLEKHA3, PLEKHA5, PLEKHA8P1, PLEKHD1, PLEKHF2, PLEKHG2, PLEKHG3, PLEKHG4, PLEKHG4B, PLEKHG5, PLEKHH3, PLEKHJ1, PLEKHM1, PLEKHN1, PLEKHO1, PLIN2, PLIN4, PLIN5, PLK2, PLK5, PLLP, PLOD2, PLOD3, PLPBP,
PLPP2, PLPP4, PLPPR2, PLPPR3, PLPPR5, PLSCR2, PLSCR3, PLSCR4, PLTP, PLXDC1, PLXDC2, PLXNA2, PLXNA3, PLXNA4, PLXNB1, PLXNB2, PLXNB3, PLXNC1, PML, PMP22, PMPCA, PMS1, PMS2, PMS2P3, PMS2P4,
PNCK, PNKP, PNLDC1, PNMA2, PNMA3, PNMA5, PNMA8A, PNMA8B, PNMT, PNPLA2, PNPLA3, PNPLA6, PNPLA7, PNRC1, PNRC1-DT, PODN, PODNL1, POFUT1, POFUT2, POFUT4, POGK, POLA1, POLD1, POLDIP2, POLE2,
POLG, POLG-DT, POLN, POLR2B, POLR2H, POLR2I, POLR2L, POLR2M, POLR3C, POLR3H, POLR3K, POLRMT, POM121C, POMC, POMGNT2, POMK, POMT2, POMZP3, PON1, PON2, PON3, POPDC1, POPDC1-AS1, POR, PORCN,
PORCN-DT, POTEA, POTEE, POTEF, POTEH, POTEI, POU2AF1, POU2AF3, POU2F3, POU3F1, POU3F3, POU4F1, POU4F2, POU4F3, PPA1, PPARA, PPARG, PPARGC1B, PPCS, PPEF1, PPFIA1, PPFIA3, PPFIA4, PPHLN1, PPIA,
PPIB, PPL, PPM1A, PPM1E, PPM1F, PPM1G, PPM1M, PPM1N, PPP1CA, PPP1CB, PPP1CC, PPP1R13L, PPP1R14A, PPP1R14B, PPP1R14B-AS1, PPP1R14C, PPP1R16A, PPP1R16B, PPP1R1A, PPP1R26, PPP1R26P1, PPP1R2B, PPP1R35, PPP1R35-AS1, PPP1R36,
PPP1R37, PPP1R3B, PPP1R3C, PPP1R3E, PPP1R3G, PPP1R42, PPP1R7, PPP1R9A, PPP1R9B, PPP2R2C, PPP2R3B, PPP2R5A, PPP2R5B, PPP2R5C, PPP2R5CP, PPP2R5D, PPP3CA, PPP3CA-DT, PPP4R1, PPP4R3A, PPP4R4, PPP6R1, PPP6R2, PRADC1, PRCD,
PRCP, PRDM10, PRDM10-DT, PRDM11, PRDM12, PRDM14, PRDM15, PRDM16-DT, PRDM4, PRDM5, PRDM6, PRDM6-AS1, PRDM8, PRDX2, PRDX4, PRDX6, PREB, PRELID1P1, PRELID2, PRELID3A, PREP, PREX1, PREX2, PRICKLE1, PRICKLE2,
PRIMA1, PRKAA1, PRKAB2, PRKACA, PRKAR1A, PRKAR1B, PRKAR1B-AS2, PRKAR2B, PRKCB, PRKCD, PRKCE, PRKCG, PRKCH, PRKCSH, PRKCZ, PRKCZ-AS1, PRKCZ-DT, PRKD1, PRKD3, PRKD3-DT, PRKDC, PRKG1, PRKG2, PRMT2IP, PRMT3,
PRMT8, PROC, PRODHLP, PROK2, PROKR1, PROM1, PROS1, PROSER1, PROSER2, PROSER3, PROX1, PRPH, PRPSAP1, PRPSAP2, PRR12, PRR16, PRR18, PRR22, PRR23A, PRR29, PRR5, PRR5-ARHGAP8, PRRC1, PRRC2A, PRRC2B,
PRRG3, PRRG4, PRRT1, PRRT1B, PRRT3, PRRT3-AS1, PRRT4, PRRX2, PRRX2-AS1, PRSS21, PRSS27, PRSS3, PRSS35, PRSS36, PRSS41, PRSS42P, PRSS56, PRTG, PRXL2B, PSCA, PSD, PSD4, PSIP1, PSKH1, PSMA1,
PSMA7, PSMD13, PSMD2, PSMD3, PSME1, PSME2, PSME4, PSMG1, PSMG3, PSMG3-AS1, PSTPIP1, PSTPIP2, PTBP1, PTBP2, PTCH1, PTCH2, PTCHD1, PTCHD4, PTEN, PTGDR, PTGER1, PTGER4, PTGES2, PTGES2-DT, PTGFR,
PTGIS, PTGR3, PTGS1, PTH1R, PTH2, PTH2R, PTHLH, PTK2, PTK7, PTMA, PTMS, PTOV1P1, PTP4A2, PTP4A3, PTPA, PTPDC1, PTPMT1, PTPN11, PTPN13, PTPN14, PTPN18, PTPN4, PTPN5, PTPN9, PTPRA,
PTPRB, PTPRCAP, PTPRD, PTPRD-DT, PTPRF, PTPRG, PTPRG-AS1, PTPRN, PTPRN2, PTPRO, PTPRS, PTPRT, PTPRT-DT, PTPRU, PTPRZ1, PTTG1IP, PUF60, PUM1, PUM2, PURA, PURG, PUS1, PUS3, PUSL1, PVALB,
PVR, PWWP2A, PWWP2B, PWWP3A, PXDC1, PXDN, PXDNL, PXK, PXMP4, PXN, PXYLP1, PYCR1, PYCR2, PYCR3, PYDC1, PYGB, PYGL, PYY, QDPR, QKI, QPCT, QPRT, QRFPR, QRICH1, R3HCC1,
R3HDM4, RAB11A, RAB11B, RAB11B-AS1, RAB11FIP2, RAB11FIP3, RAB11FIP4, RAB12, RAB15, RAB1B, RAB23, RAB27A, RAB33B-AS1, RAB34, RAB39A, RAB3D, RAB3IL1, RAB3IP, RAB3IP-DT, RAB40C, RAB42, RAB43, RAB4A, RAB4A-AS1, RAB4B,
RAB6A, RAB6B, RAB6D, RAB8A, RABGEF1, RABGGTA, RABL2A, RABL6, RAD17, RAD21, RAD21-AS1, RAD21L1, RAD23B, RAD51, RAD51-AS1, RAD51D, RAI1, RAI14, RAI2, RALA, RALB, RALBP1, RALGAPA1P1, RALGAPB, RALGDS,
RALY, RALYL, RAMP1, RAMP2, RAMP2-AS1, RANBP1, RANBP17, RANBP2, RANBP9, RAP1B, RAP1GAP, RAP1GAP2, RAP2C-AS1, RAP2CP1, RAPGEF1, RAPGEF4, RAPGEF4-AS1, RAPGEF5, RAPGEFL1, RARA, RARG, RARRES2, RARRES2P9, RASA3, RASAL1,
RASAL2-AS1, RASAL3, RASD2, RASEF, RASGEF1A, RASGEF1B, RASGEF1C, RASGRF1, RASGRF2, RASGRP1, RASGRP2, RASIP1, RASL10A, RASL10B, RASL11A, RASL12, RASSF1, RASSF4, RASSF5, RASSF7, RASSF8, RASSF8-AS1, RAVER1, RAVER2, RAX,
RAX2, RBAK, RBAK-RBAKDN, RBBP6, RBBP7, RBBP8, RBFOX1, RBFOX3, RBL2, RBM11, RBM20, RBM24, RBM26, RBM26-AS1, RBM38, RBM46, RBM47, RBM6, RBMS3, RBMXL2, RBP1, RBP4, RBPJ, RBPJL, RBPMS,
RBPMS-AS1, RBPMS2, RC3H1-DT, RC3H2, RCAN3, RCBTB1, RCCD1, RCL1, RCN1, RCN2, RCOR1, RCOR2, RCOR3, RDH13, RDX, RDXP1, REC8, RECQL4, RECQL5, REEP1, REEP2, REEP3, REEP4, REEP5, REL,
REL-DT, RELL1, RELL2, RELN, RELT, REM1, REN, REPS1, REPS2, RER1, RERE, RERG, RESP18, RET, RETREG2, REV1, REV3L, REX1BD, REXO1, REXO4, RFFL, RFK, RFNG, RFTN1, RFTN2,
RFX2, RFX6, RGL1, RGL3, RGMA, RGMB, RGMB-AS1, RGN, RGP1, RGPD4, RGPD4-DT, RGPD8, RGS10, RGS11, RGS12, RGS17, RGS19, RGS20, RGS22, RGS3, RGS6, RGS7, RGS9, RHBDD3, RHBDF1,
RHBDL3, RHBG, RHCE, RHCG, RHEB, RHOD, RHOF, RHOG, RHOQ, RHOT2, RHOXF1P2, RHPN1, RHPN1-AS1, RHPN2, RIC3, RIC3-DT, RIC8A, RICTOR, RIIAD1, RILP, RIMS1, RIMS2, RIMS3, RIMS4, RIN1,
RING1, RINL, RIPK2, RIPOR1, RIPPLY2, RIPPLY3, RMDN1, RMI2, RN7SKP175, RN7SKP210, RN7SL160P, RN7SL263P, RN7SL266P, RN7SL471P, RN7SL521P, RN7SL555P, RNA5-8SP2, RNA5SP155, RNA5SP174, RNA5SP19, RNA5SP283, RNA5SP284, RNA5SP357, RNA5SP359, RNA5SP488,
RNA5SP528, RNA5SP532, RNA5SP74, RNA5SP77, RNASEH1-DT, RNASEH2B, RNASEH2C, RNASET2, RNF10, RNF11, RNF111, RNF114, RNF115, RNF126, RNF126P1, RNF130, RNF139-DT, RNF150, RNF152, RNF157, RNF157-AS1, RNF166, RNF167, RNF170, RNF175,
RNF187, RNF19A, RNF19B, RNF2, RNF207, RNF212, RNF213, RNF214, RNF215, RNF220, RNF227, RNF24, RNF31, RNF38, RNF4, RNF44, RNFT2, RNH1, RNLS, RNMT, RNPEPL1, RNPS1, RNU1-6P, RNU2-37P, RNU6-1105P,
RNU6-140P, RNU6-2, RNU6-781P, RNU6-8, RNY3, ROBO2, ROBO3, ROCK1P1, ROCK2, ROGDI, ROM1, ROMO1, ROPN1L, ROR2, RORB, ROSSALIND, RP9, RPH3A, RPL13, RPL13P12, RPL14, RPL22, RPL23AP5, RPL23AP7, RPL26,
RPL35, RPL36, RPL36AL, RPL3L, RPL6, RPL7A, RPL7AP8, RPL8, RPL8P4, RPLP1, RPLP2, RPN1, RPP25L, RPS17, RPS19, RPS2, RPS21, RPS21-DT, RPS27AP4, RPS27L, RPS2P1, RPS2P17, RPS2P29, RPS2P32, RPS2P4,
RPS2P40, RPS2P46, RPS2P48, RPS2P5, RPS2P55, RPS2P6, RPS2P7, RPS2P8, RPS3, RPS6KA1, RPS6KA2, RPS6KA4, RPS6KC1, RPS6KL1, RPS7, RPS8, RPTOR, RPUSD1, RRAD, RRAGD, RRAS2, RRBP1, RREB1, RRM2, RRP12,
RRP1B, RRP36, RRP7BP, RSAD1, RSAD2, RSBN1L, RSPH14, RSPH6A, RSPO1, RSPO2, RSPO3, RSPO4, RSRC1, RTKN, RTKN2, RTL5, RTN1, RTN2, RTN4R, RTP4, RUBCN, RUFY1, RUFY4, RUNDC3A, RUNDC3B,
RUNX3, RUSC1, RUSC2, RUVBL1-AS1, RWDD3, RWDD3-DT, RXFP3, RXRA, RYR1, RYR2, RYR3, RYR3-DT, S1PR2, S1PR3, S1PR5, SACK1B, SACK1F, SACK1G, SACK1H, SAFB, SAFB2, SALL1, SALL3, SALL4, SAMD11,
SAMD14, SAMD15, SAMD3, SAMD4B, SAMD8, SAMTOR, SAP130, SAP30-DT, SAP30L, SAP30L-AS1, SAPCD2P2, SARAF, SARM1, SARS1, SATB1, SATB2, SAXO5, SBF1P1, SBF2-AS1, SBNO2, SBSPON, SCAF4, SCAMP4, SCAMP5, SCAND3,
SCAP, SCARA3, SCARB2, SCARF2, SCARNA17, SCGN, SCHLAP1, SCLY, SCMH1-DT, SCN11A, SCN1B, SCN4A, SCN4B, SCN5A, SCN8A, SCN9A, SCNN1D, SCO1, SCO2, SCPEP1, SCRIB, SCRN1, SCRT1, SCT, SCTR,
SCUBE1, SCUBE2, SCUBE3, SCX, SCYL1, SDAD1P1, SDC1, SDCCAG8, SDF2L1, SDHAF2, SDHAP1, SDHAP2, SDHAP3, SDHAP4, SDK2, SDR42E1, SEC14L1, SEC16A, SEC22C, SEC23A-AS1, SEC24D, SEC31A, SEC31B, SEC61A1, SEC61A2,
SEC61B, SEC61G-DT, SECISBP2, SECTM1, SEH1L, SEL1L2, SEL1L3, SELENON, SELENOOLP, SELENOV, SEMA3B, SEMA3C, SEMA3D, SEMA4A, SEMA4B, SEMA4C, SEMA4D, SEMA4F, SEMA4G, SEMA5A, SEMA5B, SEMA6A, SEMA6A-AS2, SEMA6C, SEMA6D,
SEMA7A, SENP8, SEPTIN1, SEPTIN2, SEPTIN3, SEPTIN4, SEPTIN5, SEPTIN7-DT, SEPTIN7P11, SEPTIN7P6, SEPTIN7P9, SEPTIN9, SERAC1, SERGEF, SERHL, SERHL2, SERP2, SERPINB9, SERPINE2, SERTAD3, SERTM1, SESN3, SET, SETBP1, SETBP1-DT,
SETD1B, SETD5, SETD6, SETD9, SEZ6L, SF1, SF3A1, SF3A2, SFMBT1, SFMBT2, SFRP1, SFRP2, SFRP4, SFRP5, SFSWAP, SFT2D2, SFTPC, SFXN1, SGCB, SGIP1, SGK1, SGK3, SGMS1, SGMS2, SGSH,
SGSM2, SGTB, SH2B2, SH2B3, SH2D4A, SH2D5, SH3BGRL3, SH3BP1, SH3BP2, SH3BP5, SH3GLB1, SH3GLB2, SH3KBP1, SH3PXD2A, SH3PXD2B, SH3RF1, SH3RF3, SH3YL1, SHANK1, SHANK2, SHARPIN, SHC2, SHC4, SHCBP1L, SHD,
SHE, SHF, SHFL, SHH, SHISA4, SHISA5, SHISA6, SHISA7, SHISA9, SHISAL2A, SHISAL2B, SHKBP1, SHLD2, SHOC2, SHOX2, SHROOM1, SHROOM2, SHROOM3, SIAH1, SIDT1, SIGIRR, SIGLEC15, SIGMAR1, SIL1, SIM1,
SIM2, SIN3A, SIN3B, SINHCAF, SIPA1, SIPA1L1, SIPA1L3, SIRPA, SIRT3, SIRT7, SIVA1, SIX3-AS1, SIX5, SKIDA1, SKOR1, SKOR2, SLAIN1, SLBP, SLC10A3, SLC11A2, SLC12A4, SLC12A5, SLC12A5-AS1, SLC12A6, SLC12A7,
SLC12A8, SLC12A9, SLC12A9-AS1, SLC13A3, SLC13A5, SLC15A1, SLC15A3, SLC15A4, SLC16A1, SLC16A11, SLC16A12, SLC16A2, SLC16A5, SLC16A9, SLC17A3, SLC17A7, SLC19A1, SLC1A2, SLC1A2-AS2, SLC1A4, SLC1A5, SLC1A6, SLC22A16, SLC22A23, SLC22A3,
SLC22A31, SLC22A4, SLC23A2, SLC24A4, SLC25A10, SLC25A11, SLC25A12, SLC25A13, SLC25A16, SLC25A2, SLC25A22, SLC25A23, SLC25A24, SLC25A25, SLC25A28, SLC25A31, SLC25A32, SLC25A39, SLC25A40, SLC25A42, SLC25A48, SLC25A5, SLC25A5-AS1, SLC25A6, SLC26A1,
SLC26A10P, SLC26A11, SLC26A5, SLC26A6, SLC27A2, SLC27A3, SLC29A1, SLC29A3, SLC29A4, SLC2A10, SLC2A13, SLC2A14, SLC2A5, SLC2A6, SLC30A1, SLC30A2, SLC30A3, SLC30A5, SLC30A8, SLC31A2, SLC32A1, SLC34A2, SLC35A3, SLC35A4, SLC35B2,
SLC35C1, SLC35D2, SLC35E4, SLC35F2, SLC35F5, SLC35G3, SLC35G4, SLC35G5, SLC36A4, SLC37A1, SLC37A3, SLC38A10, SLC38A11, SLC38A2, SLC38A2-AS1, SLC38A4, SLC38A4-AS1, SLC39A10, SLC39A3, SLC39A4, SLC39A7, SLC41A1, SLC41A3, SLC41A3-AS1, SLC43A1,
SLC43A2, SLC43A3, SLC44A1, SLC44A2, SLC45A3, SLC45A4, SLC46A1, SLC46A2, SLC47A1, SLC47A1P1, SLC49A3, SLC4A10, SLC4A11, SLC4A2, SLC4A3, SLC4A4, SLC4A8, SLC4A8-AS1, SLC52A1, SLC52A2, SLC5A3, SLC5A6, SLC5A7, SLC60A1, SLC66A1LP,
SLC66A3, SLC67A1, SLC6A12, SLC6A15, SLC6A2, SLC6A20, SLC6A3, SLC6A4, SLC6A7, SLC6A8, SLC71A1, SLC75A1, SLC7A10, SLC7A2, SLC7A4, SLC7A5, SLC7A6, SLC8A1, SLC8A2, SLC8A3, SLC9A2, SLC9A3, SLC9A3-OT1, SLC9A5, SLC9A7,
SLC9A7P1, SLC9A8, SLC9B2, SLC9D1, SLCO2A1, SLCO4C1, SLCO5A1, SLCO6A1, SLF2, SLFN5, SLIT1, SLIT2, SLIT3, SLITRK2, SLITRK3, SLITRK4, SLITRK5, SLMAP, SLX4, SLX9, SMAD4, SMAD9, SMAP2, SMARCA2, SMARCA4,
SMARCC2, SMARCD1, SMARCD2, SMARCD3, SMC3, SMC5, SMCO4, SMG6, SMG9, SMIM1, SMIM10L2A, SMIM12, SMIM17, SMIM2-AS1, SMIM7, SMNDC1, SMO, SMPD3, SMTN, SMTNL2, SMUG1, SNAI1, SNAI3, SNAI3-AS1, SNAP25-AS1,
SNAP47, SNAP91, SNAPC2, SNCA, SNCAIP, SNCB, SNF8, SNHG10, SNHG18, SNHG19, SNHG26, SNHG7, SNN, SNORA26, SNORA78, SNORD15A, SNORD23, SNORD46, SNORD55, SNORD60, SNRK, SNRNP25, SNRPA1, SNRPA1-DT, SNRPD3,
SNTB1, SNTB2, SNTG1, SNTG2, SNTG2-AS1, SNX10-AS1, SNX12, SNX21, SNX24, SNX25P1, SNX29, SNX30-DT, SNX31, SNX33, SNX4, SNX5, SNX8, SNX9, SOBP, SOCS2, SOCS3, SOCS3-DT, SOD2, SOHLH1, SORBS3,
SORCS1, SORCS2, SORCS3, SORL1, SOS1, SOWAHB, SOX1, SOX10, SOX13, SOX18, SOX2, SOX21, SOX3, SOX30, SOX7, SOX9-AS1, SP3, SP4, SP6, SP8, SPACA1, SPACA6, SPAG1, SPAG4, SPAG6,
SPART, SPART-AS1, SPATA18, SPATA2, SPATA22, SPATA33, SPATA6, SPATS1, SPDYA, SPECC1, SPECC1-DT, SPEF2, SPEG, SPESP1, SPG21, SPHK2, SPHKAP, SPIDR, SPINDOC, SPINK2, SPINT1, SPINT1-AS1, SPIRE2, SPMAP2, SPMAP2L,
SPNS1, SPNS2, SPO11, SPOCK1, SPON2, SPOUT1, SPPL2A, SPPL2B, SPPL3, SPRED1, SPRED2, SPRED3, SPRING1, SPRY2, SPSB3, SPSB4, SPTB, SPTBN1, SPTBN4, SQLE, SQLE-DT, SQSTM1, SRC, SRCAP, SRCAP-AS1,
SRCIN1, SRD5A1, SREBF1, SRM, SRP68, SRPK2, SRPK3, SRPRB, SRPX, SRR, SRRD, SRRM1, SRRM2, SRRM2-AS1, SRRM3, SRSF12, SRSF5, SRSF7, SRSF8CP, SS18, SS18L1, SS18L2, SSBL5P, SSBP2, SSBP3,
SSBP3P4, SSBP3P5, SSBP4, SSC5D, SSH1, SSH2, SSPN, SSPOP, SSR4P1, SSTR2, SSTR5-AS1, SSX2IP, ST14, ST3GAL1, ST3GAL2, ST6GAL1, ST6GAL2, ST6GALNAC3, ST6GALNAC6, ST7-OT4, ST8SIA1, ST8SIA2, ST8SIA5, ST8SIA5-DT, ST8SIA6,
STAC, STAG3L5P, STAP2, STARD10, STARD9, STAT5B, STAU2, STC2, STEAP2, STEAP2-AS1, STIM1, STIM1-AS1, STIM2, STIM2-AS1, STIMATE, STIMATE-MUSTN1, STK17B, STK24, STK31, STK32A, STK32C, STK33, STK38L, STKLD1, STMND1,
STOML1, STON1, STOX1, STOX2, STRADB, STRIP1, STRN, STRN4, STT3B, STUB1, STUB1-DT, STX11, STX1A, STX2, STX3, STXBP1, STXBP2, STXBP5, STXBP5L, STXBP6, STYXL1, SUB1, SUFU, SUGP2, SULF2,
SULT1A1, SULT6B1, SUMO3, SUN1, SUN2, SUPT20HL2, SUPT3H, SURF1, SURF2, SURF4, SURF6, SUSD1, SUSD4, SUSD5, SUV39H2, SV2A, SV2C, SVIL, SVIL-AS1, SWAP70, SYBU, SYCE1, SYCE1L, SYCN, SYCP2,
SYK, SYN1, SYN2, SYN3, SYNC, SYNDIG1L, SYNE1, SYNE4, SYNGAP1, SYNGR3, SYNJ1, SYNJ2, SYNPO, SYNRG, SYP, SYPL1, SYT10, SYT12, SYT13, SYT16, SYT17, SYT2, SYT3, SYT5, SYT6,
SYT7, SYTL2, SZT2, TAB2, TAC1, TACC1, TACC2, TACC3, TACR1, TADA2A, TADA2B, TAF10, TAF1C, TAF4, TAF4B, TAF5L, TAF5LP1, TAF7L, TAF9, TAFA4, TAFA5, TAFAZZIN, TAL1, TAMALIN, TANGO2,
TAOK1, TAPBP, TARDBP, TARID, TAS1R1, TASOR2, TATDN2, TBC1D1, TBC1D10B, TBC1D14, TBC1D16, TBC1D25, TBC1D30, TBC1D5, TBC1D9, TBCB, TBCD, TBCEL, TBCK, TBKBP1, TBL1XR1, TBL2, TBPL2, TBX15, TBX2,
TBX20, TBX4, TBX5, TBX6, TBXAS1, TBXT, TC2N, TCAM1P, TCEA1, TCEA2, TCEA3, TCEAL2, TCEAL3, TCERG1L, TCF15, TCF25, TCF3, TCF4, TCF7, TCF7L1, TCHP, TCIRG1, TCL1A, TCP11, TCP11L1,
TCP11L2, TCTA, TDH-AS1, TDRD10, TDRD5, TDRD9, TDRP, TEAD4, TECPR1, TEDC1, TEF, TEKT2, TELO2, TENM3, TENM4, TENT4B, TENT5A, TENT5C-DT, TEPSIN, TERB1, TERF2, TERT, TES, TESMIN, TET1,
TEX10, TEX22, TEX264, TEX30, TEX38, TEX56P, TF, TFAP2A, TFAP2C, TFAP2E-AS1, TFAP4, TFDP1, TFEB, TFG, TFPI2, TFR2, TGFA, TGFB1, TGFB2, TGFBI, TGFBR1, TGFBR3L, TGFBRAP1, TGIF1, TGIF2,
TGIF2-RAB5IF, TGM2, TH, TH2LCRR, THAP1, THAP12P3, THAP12P8, THAP3, THAP4, THAP9-AS1, THBS1, THBS3, THBS3-AS1, THBS4, THEM4, THOC7, THOP1, THRB, THSD1, THSD4, THSD7A, THSD7B, THUMPD3-AS1, THYN1, TIAM1,
TIAM1-AS1, TICAM1, TICRR, TIGAR, TIGD2, TIGD6, TIGD7, TIMM21, TIMM50, TIMP2, TIPARP, TIPE1, TIPE3, TIRAP, TJP1, TJP2, TK2, TKFC, TLCD1, TLCD4, TLCD4-RWDD3, TLE1, TLE3, TLE4, TLE5,
TLK1, TLK2, TLK2P1, TLN2, TLR5, TLX1, TLX1NB, TLX2, TLX3, TM2D2, TM4SF19-AS1, TM6SF1, TM6SF2, TM7SF2, TM9SF1, TMBIM1, TMBIM6, TMC5, TMC6, TMC7, TMCC1, TMCC1-DT, TMCC2, TMCC3, TMED2,
TMED3, TMED8, TMED9, TMEFF1, TMEFF2, TMEM108, TMEM11, TMEM11-DT, TMEM114, TMEM120B, TMEM121, TMEM121B, TMEM123, TMEM123-DT, TMEM128, TMEM129, TMEM130, TMEM131, TMEM132A, TMEM132B, TMEM132D, TMEM132E, TMEM132E-DT, TMEM134, TMEM135,
TMEM145, TMEM147, TMEM147-AS1, TMEM150C, TMEM154, TMEM158, TMEM160, TMEM163, TMEM164, TMEM170B, TMEM171, TMEM176A, TMEM176B, TMEM177, TMEM178A, TMEM178B, TMEM179B, TMEM183A, TMEM183BP, TMEM184A, TMEM198, TMEM200A, TMEM200B, TMEM200C, TMEM214,
TMEM215, TMEM219, TMEM220-AS1, TMEM225B, TMEM229A, TMEM231, TMEM237, TMEM243, TMEM245, TMEM248, TMEM25, TMEM250, TMEM259, TMEM266, TMEM268, TMEM271, TMEM275, TMEM278, TMEM37, TMEM38A, TMEM38B, TMEM41B, TMEM44, TMEM45A, TMEM45B,
TMEM50B, TMEM51, TMEM54, TMEM59L, TMEM61, TMEM63B, TMEM63C, TMEM64, TMEM72-AS1, TMEM74, TMEM74B, TMEM80, TMEM86A, TMEM87B, TMEM88, TMEM8B, TMEM91, TMEM98, TMIE, TMPO, TMPO-AS1, TMPPE, TMPRSS12, TMSB10, TMTC1,
TMUB1, TMX3, TNFAIP2, TNFAIP8, TNFRSF12A, TNFRSF18, TNFRSF1B, TNFRSF25, TNFRSF4, TNFRSF8, TNFSF11, TNFSF12, TNFSF12-TNFSF13, TNIK, TNIP1, TNK1, TNK2, TNKS2-DT, TNNC2, TNPO1, TNRC18, TNRC6B, TNRC6C, TNS2-AS1, TOB1-AS1,
TOB2, TOLLIP-DT, TOM1, TOM1L1, TOMM20L, TOMM40, TONSL, TOP1MT, TOP2B, TOP6BL, TOPAZ1, TOPBP1, TOR1B, TOR2A, TOX, TOX-DT, TOX2, TOX3, TP53BP2, TP53I11, TP53I13, TP53INP1, TP53INP2, TP53TG5, TPCN1,
TPD52, TPD52L2, TPGS2, TPI1, TPM1, TPM4, TPPP3, TPRA1, TPRG1LP1, TPRN, TPST1, TPST2, TPT1, TPTE, TPTE2P7, TPTEP1, TRABD-AS1, TRABD2B, TRAF1, TRAF2, TRAF3, TRAF3IP2-AS1, TRAF7, TRAK1, TRAK2,
TRAPPC14, TRAPPC2L, TRAPPC3, TRAPPC5, TRAPPC9, TRBJ2-4, TRBJ2-5, TRBJ2-6, TRBJ2-7, TRERF1, TRHDE, TRIB2, TRIB3, TRIL, TRIM11, TRIM13, TRIM14, TRIM28, TRIM3, TRIM32, TRIM36, TRIM4, TRIM44, TRIM45, TRIM47,
TRIM52, TRIM56, TRIM58, TRIM59, TRIM59-IFT80, TRIM7, TRIM71, TRIM9, TRIO, TRIOBP, TRIP10, TRIP12, TRIP13, TRIR, TRMT1, TRMT2A, TRMT44, TRMT61A, TRMU, TRNP1, TRNT1, TRPA1, TRPC1, TRPC4AP, TRPC6,
TRPM1, TRPM2, TRPM3, TRPM6, TRPM7, TRPS1, TRPV3, TSC2, TSC22D1, TSC22D1-AS1, TSC22D2, TSC22D3, TSEN34, TSEN54, TSHZ3, TSKU, TSKU-AS1, TSN, TSNARE1, TSPAN10, TSPAN12, TSPAN14, TSPAN15, TSPAN17, TSPAN2,
TSPAN3, TSPAN31, TSPAN4, TSPAN7, TSPAN9, TSPO, TSPOAP1-AS1, TSPY26P, TSPYL5, TSR1, TSSK3, TST, TSTD1, TSTD2, TTBK1, TTBK2, TTC13, TTC16, TTC19, TTC21A, TTC22, TTC23L, TTC23L-AS1, TTC31, TTC34,
TTC36-AS1, TTC38, TTC39A, TTC6, TTC7A, TTC9-DT, TTC9B, TTI1, TTI2, TTLL1, TTLL10, TTLL10-AS1, TTLL6, TTLL7, TTPA, TTPAL, TTYH1, TTYH3, TUB, TUBA1C, TUBA3D, TUBA3FP, TUBA8, TUBB2B, TUBB4A,
TUBB6, TUBB8, TUBB8B, TUBB8P5, TUBB8P6, TUBGCP6, TUSC2, TUT4, TUT7, TVP23A, TWF2, TWSG1-DT, TXLNA, TXN, TXNDC11, TXNDC16, TXNDC17, TXNL4A, TXNRD2, TYMP, TYMS, TYRO3, TYSND1, TZMP1, U2AF2,
U2SURP, UACA, UBA52, UBAC1, UBAC2, UBAC2-AS1, UBAP1L, UBC, UBE2B, UBE2D4, UBE2E1, UBE2E2, UBE2E2-DT, UBE2F, UBE2F-SCLY, UBE2G2, UBE2H, UBE2I, UBE2J1, UBE2L5, UBE2L6, UBE2N, UBE2O, UBE2Q1, UBE2R2,
UBE2V1, UBE2V2, UBE3C, UBFD1, UBL4A, UBQLN1, UBQLN1-AS1, UBQLN4, UBR4, UBTF, UBXN10, UBXN2B, UBXN4, UBXN6, UCHL1-DT, UCHL3, UCP1, UCP2, UGT8, UHRF1, UHRF2, UICLM, UIMC1, ULK1, UNC119,
UNC13A, UNC5A, UNC5C, UNC5D, UNC79, UNC80, UNC93B1, UNCX, UNKL, UPF1, UPK3A, UQCC5, UQCR11, URAHP, URB2, URGCP, UROD, USF1, USF2, USHBP1, USP10, USP13, USP14, USP19, USP20,
USP22, USP24, USP29, USP30, USP32, USP33, USP35, USP38, USP38-DT, USP39, USP4, USP43, USP44, USP46, USP46-DT, USP48, USP49, USP6, USP7, USP7P1, USP9X, UTP4, UTRN, UTS2B, UVRAG,
UVSSA, VAC14, VAMP2, VAMP4, VAMP5, VANGL1, VANGL2, VAPA, VARS1, VARS2, VASH1, VASH2, VAV1, VAV3, VAX1, VAX2, VCP, VDAC1, VDAC2, VDAC3, VDR, VEGFA, VEGFB, VEGFC, VEPH1,
VEZF1, VEZT, VGLL3, VGLL4, VILL, VIM, VIPR1, VIPR2, VLDLR, VLDLR-AS1, VMA12, VMAC, VN1R28P, VOPP1, VPS13D, VPS16, VPS26B, VPS26C, VPS28, VPS35, VPS37B, VPS51, VPS53, VPS54, VPS9D1,
VPS9D1-AS1, VSIG2, VSIR, VSNL1, VSTM2A, VSTM2B, VSTM2B-DT, VSTM4, VSX1, VTN, VWA1, VWA3B, VWA5B2, VWA8, VWA8-AS1, VWCE, VWDE, WAC, WAPL, WAPL-DT, WASF3, WASH3P, WASHC4, WASL, WASL-DT,
WBP1, WBP4, WDCP, WDFY3-AS2, WDR1, WDR17, WDR24, WDR27, WDR37, WDR38, WDR43, WDR45B, WDR47, WDR48, WDR5, WDR53, WDR54, WDR72, WDR81, WDR86, WDR86-AS1, WDR87, WDR87BP, WDR88, WDR90,
WDR91, WDSUB1, WFDC2, WFDC3, WHRN, WIPF3, WIPI1, WIPI2, WIZ, WNK2, WNK3, WNK4, WNT10A, WNT11, WNT2, WNT2B, WNT3, WNT3A, WNT4, WNT5A, WNT5B, WNT6, WNT7A, WNT7B, WNT9A,
WRAP73, WRN, WSB1, WSCD1, WSCD2, WT1, WT1-AS, WTAP, WTIP, WWC1, WWC2, WWC2-AS2, WWC3, WWP1, WWTR1-AS1, XBP1, XKR4, XKR5, XKR6, XKR7, XPA, XPO4, XPO6, XPOT, XPOTP1,
XRCC3, YAF2, YAP1, YAP1-DT, YAP1P1, YBEY, YBX1, YBX1P4, YBX1P7, YBX3, YIF1A, YIF1B, YIPF4, YJEFN3, YJU2B, YKT6, YPEL1, YPEL2, YPEL3, YPEL3-DT, YPEL5, YTHDC2, YTHDF3, YWHAG, YWHAQ,
YWHAZ, Y_RNA, Z93930.2, Z99572.1, Z99943.1, ZAP70, ZAR1, ZBED1, ZBED4, ZBTB1, ZBTB11-AS1, ZBTB12, ZBTB14, ZBTB16, ZBTB17, ZBTB20, ZBTB24, ZBTB25, ZBTB32, ZBTB34, ZBTB35, ZBTB39, ZBTB42, ZBTB44, ZBTB44-DT,
ZBTB7A, ZBTB7C, ZC2HC1C, ZC3H12A, ZC3H12C, ZC3H12D, ZC3H18, ZC3H3, ZC3H7B, ZCCHC12, ZCCHC18, ZCCHC7, ZCCHC8, ZDHHC1, ZDHHC11, ZDHHC11B, ZDHHC2, ZDHHC20, ZDHHC21, ZDHHC22, ZDHHC23, ZDHHC24, ZDHHC5, ZDHHC8, ZDHHC8BP,
ZDHHC9, ZEB1, ZEB1-AS1, ZEB2, ZER1, ZFAND2A, ZFAND2A-DT, ZFAND4, ZFAND6, ZFHX3, ZFHX4, ZFP1, ZFP28, ZFP28-DT, ZFP36, ZFP36L1, ZFP41, ZFP42, ZFP57, ZFP62, ZFP64, ZFP82, ZFP90, ZFPM2, ZFR,
ZFR2, ZFTRAF1, ZFX, ZFX-AS1, ZFYVE21, ZFYVE28, ZGPAT, ZIC1, ZIC2, ZIC3, ZIC4, ZIC5, ZIK1, ZIM2, ZKSCAN1, ZKSCAN2, ZKSCAN2-DT, ZKSCAN7, ZMIZ1-AS1, ZMYM2, ZMYM4, ZMYM5, ZMYND10, ZMYND11, ZMYND12,
ZMYND15, ZMYND19, ZNF10, ZNF100, ZNF114, ZNF12, ZNF135, ZNF148, ZNF16, ZNF174, ZNF18, ZNF212, ZNF213, ZNF213-AS1, ZNF236, ZNF236-DT, ZNF248, ZNF251, ZNF252P-AS1, ZNF263, ZNF264, ZNF274, ZNF280B, ZNF280D, ZNF287,
ZNF292, ZNF302, ZNF316, ZNF32, ZNF329, ZNF34, ZNF341, ZNF341-AS1, ZNF346, ZNF347, ZNF354A, ZNF354B, ZNF362, ZNF382, ZNF384, ZNF385A, ZNF385C, ZNF385D, ZNF398, ZNF41, ZNF414, ZNF423, ZNF425, ZNF433-AS1, ZNF439,
ZNF445, ZNF449, ZNF454, ZNF462, ZNF467, ZNF469, ZNF470, ZNF470-DT, ZNF48, ZNF483, ZNF487, ZNF488, ZNF500, ZNF503-AS2, ZNF511, ZNF511-PRAP1, ZNF512B, ZNF513, ZNF514, ZNF516, ZNF516-AS1, ZNF516-DT, ZNF518A, ZNF518B, ZNF521,
ZNF529, ZNF532, ZNF536, ZNF540, ZNF558, ZNF569, ZNF57, ZNF570, ZNF571-AS1, ZNF573, ZNF574, ZNF580, ZNF581, ZNF582, ZNF582-DT, ZNF583, ZNF584, ZNF592, ZNF598, ZNF606, ZNF606-AS1, ZNF618, ZNF623, ZNF646, ZNF652,
ZNF652-AS1, ZNF653, ZNF654, ZNF662, ZNF664, ZNF667, ZNF667-AS1, ZNF668, ZNF672, ZNF677, ZNF696, ZNF699, ZNF70, ZNF704, ZNF706, ZNF71, ZNF710, ZNF713, ZNF74, ZNF75A, ZNF75D, ZNF76, ZNF767P, ZNF768, ZNF77,
ZNF770, ZNF773, ZNF775, ZNF778, ZNF778-DT, ZNF782, ZNF786, ZNF787, ZNF790-AS1, ZNF799, ZNF80, ZNF800, ZNF808, ZNF835, ZNF837, ZNF839, ZNF853, ZNF860, ZNF879, ZNF890P, ZNF891, ZNHIT1, ZNHIT3, ZNRF1, ZNRF2,
ZPBP, ZPBP2, ZPR1, ZSCAN1, ZSCAN18, ZSCAN32, ZSWIM4, ZSWIM6, ZSWIM7, ZSWIM8, ZSWIM9, ZYX, ZZZ3
